Organism: Homo sapiens
Source: Harmonizome dataset HPO Gene-Disease Associations
Set type: phenotype
Association: gene-phenotype associations by mapping disease genes to disease phenotypes
Measurement: association by data aggregation

Genes (19):
BLOC1S6, COL4A1, EDNRB, EPG5, FLNB, KIF11, KIF7, MFRP, OCA2, RGR, SLC25A15, SLC45A2, SNRNP200, SOX10, TOPORS, TRIM37, TSC1, TSC2, TYR

Gene list: hypopigmentation of the fundus
Decreased amount of pigmentation of the retina. (Human Phenotype Ontology, HP_0007894)
Link: http://compbio.charite.de/hpoweb/showterm?id=HP:0007894
